r3 part of the trigeminal motor nucleus
Mus musculus (genes given as human orthologs), Harmonizome dataset Allen Brain Atlas Adult Mouse Brain Tissue Gene Expression Profiles

Set type: tissue
Association: gene-tissue associations by differential expression of gene across tissues
Measurement: gene expression by in situ hybridization

High expression (838):
ZGRF1, EVPL, SKIC2, RASSF10, NXPE3, TSKS, DMP1, PYGB, VSX1, PARD3B, EPRS1, CHODL, MRPL54, RNF113A, TREX2, RAMAC, KLHL40, THRSP, RWDD1, NIF3L1, GANC, SPDYA, NABP1, ORC1, KLHL6,
HDDC2, GTF2A1L, CCDC9B, GEM, RHBDD3, UFD1, MAK16, AP1G2, APMAP, TMEM126B, EID3, CRYGS, TUFT1, CYREN, STK32A, UTS2B, RPAIN, NAPG, TRIAP1, MEP1B, VCPIP1, PGAP4, ARL14EP, COQ10A, CALR,
CFL2, SLC45A4, ORAI1, KNOP1, NINJ1, FBXL18, SLC25A30, TRAPPC12, GPR107, PSMD6, CISD3, KIF6, TAB3, ATP6V1H, ITGA9, RMC1, GORAB, BLZF1, MOCS3, NBAS, UBE2D3, TMX3, TFEB, MRPL47, CDX4,
GRAP, SHISAL2B, TMPRSS12, NCF1, SMC1A, SFTPC, ABCF1, TMEM207, KCNJ14, FSAF1, GAL3ST1, ABCB9, KLHL27, KCNRG, DDX56, RUVBL2, HGSNAT, CIDEC, RAD1, G6PC3, CELSR2, INO80D, OSTF1, POLL, TMEM87A,
EIF1AX, MTIF3, CMPK2, CSRP3, CCT3, TMEM184C, DFFA, ERAL1, ANO4, MUTYH, PWWP2B, C2orf69, CEP250, SEC14L4, SCAMP1, EXOC4, UPK3BL1, TM2D1, TMEM86B, IL40, FLT4, ANXA7, PARP2, HEXIM2, MRPL21,
XK, TTK, ADAMTS14, ATP5MF, ADAM23, BRIX1, UTS2, DNAJA1, ARHGAP9, FES, ZMYM1, ATR, MARCHF5, CXCR3, ABCA1, LRRC61, ATG2A, HELQ, ZSCAN22, HTRA4, KCTD15, CD151, RIOX1, UPP2, ENTPD3,
PKN3, ZIK1, TAPT1, LSM3, POLG2, VPS18, AHNAK2, ANGEL1, CCDC198, RPGRIP1L, SCAPER, DQX1, PPIG, RADX, SNX2, GEMIN8, RNASEH2C, FAM120B, KLK14, PRMT1, SCRN2, VIRMA, CYP27B1, SEM1, PFN3,
PMS2, ABHD6, SLC41A2, IZUMO3, CCDC85B, SENP5, GTPBP3, TANGO6, FERMT3, WDR91, USP5, PTCD3, ESRP2, EPC2, PRIMPOL, ESD, SRXN1, NDUFA9, PAQR7, ERCC5, PAQR9, RPP30, L3MBTL4, H1-3, MSC,
PPL, TIMM10, PROSER1, EXOC3L1, MAPK8IP1, INSR, PIGO, PTGDR2, P2RY2, ZNF354B, USP20, MRPS34, MAEA, EIF2AK1, TGM1, CAPN2, ABCF2, ANKRD35, ZNF449, NME1, BCL2L13, STAR, IGSF10, LAYN, BUD23,
WDR7, LZTS2, GLRX, YTHDF3, ACOX2, NIPBL, AHDC1, NUDT5, VAMP3, CPA2, STAM, OSBP, CTSE, PLSCR5, TDRP, ZNF146, ECI1, CCR7, RGP1, POLRMT, SCN4A, GLYAT, UBR1, TMEM185A, DIS3,
MSH2, UBE3D, KLRG1, DAZAP2, CLMB, SPRTN, SHISA4, CNNM2, BEND6, NOL9, CAT, TPD52L3, POLR1F, ARHGAP15, NEK9, ITM2A, CA1, PFDN1, YEATS2, MTAP, MFAP3L, MFSD8, ARHGEF18, MLEC, PACRG,
VAX2, HSPB1, TRAF3IP3, TNS1, NXT1, GXYLT1, RABGEF1, CCDC110, PSMG1, ANKRD16, CCR9, LNX1, SCRN3, CASP14, FDXR, CRYGN, DMRT3, MTM1, DSC1, CKAP5, DIAPH1, NOG, GULP1, EIF1AD, BOD1,
RALA, BATF, TMEM43, CKB, REL, MCAM, PPP1R14B, MPI, SGCA, BRAT1, CAST, COASY, NHS, SNRNP25, MTHFD1, ARHGEF11, TMEM121, SARM1, CEP152, SNN, CCDC186, HSPB2, MED21, DCP2, CCDC154,
MSANTD1, AGMAT, TBC1D19, HOXC10, LYPLA2, SLC25A45, DHDDS, TYW1, TTC36, AP1M1, NDUFB2, CREBL2, BLTP3A, SRP19, DACH2, SMYD4, NCBP3, RECQL, POR, CAPN1, SURF2, TNNI1, CCDC43, PCYT1B, PCYT2,
GGA3, STX18, SLC60A2, LYZL4, MOGS, UBLCP1, BCL2, C5orf15, RBAK, C3orf38, DYNLT3, TIMM8A, ENTPD7, HMCN1, CD99L2, EDF1, ME1, MRPL46, PHOSPHO1, PNKP, ENPEP, TSEN15, STK39, TTI2, ANXA4,
SLC25A25, COPS8, SIMC1, BCHE, CYBC1, EPB41L3, SCAMP2, PAPPA, VPS36, DPYSL3, CEP295, EMID1, TMEM213, GPSM1, STK10, THEM6, CLCN6, OR4B1, MRPL17, NEUROD4, FAM228A, EHD3, LMOD2, DNPEP, FBXL15,
GMPR, ABHD17A, NKIRAS1, SMIM20, S100A10, MAP3K13, PSMD12, TAL2, TMX2, TULP1, MCM9, MRPL43, PRAF2, RIPK1, LPIN3, TRAPPC4, CFAP184, JAK1, LIPF, DDX10, AP1AR, WNK4, FAM8A1, VGLL4, EBAG9,
TELO2, ATP6V1G1, IMPA1, ZFAND2A, ARL4C, WASHC3, CCDC191, EXTL2, TMEM62, SLC35F2, CTHRC1, C11orf52, KIF12, JAKMIP2, TRADD, CCDC158, EDEM3, POMT1, PHTF1, R3HCC1L, PFDN2, CEP290, GALK2, HIBCH, CST8,
AKR1E2, GYS1, SLC7A2, TMEM165, ASF1A, MROH9, PLBD2, SLC2A8, STX8, NSRP1, AP2M1, FDXACB1, LGI3, TARS2, SDHD, NOL12, SUPT4H1, BET1L, RAB3IP, MIPOL1, TNFSF13B, ANKRD9, ELAPOR2, IP6K3, PPP2R2A,
ZNF420, NDUFB5, DMGDH, CACYBP, NAXE, DCUN1D5, SLC5A7, NDUFS8, SAP30L, ADAM19, PREB, TINF2, IKBKG, ENO3, SMIM12, KLHDC9, COL4A6, EPHB2, AGPS, FAF1, ZFYVE9, ATP6V0E2, MAP3K9, FBLN7, HSD17B7,
DNAI7, GUK1, SGCD, GLRA4, SPATA21, ABCA9, USP33, EEF1AKMT2, LOC728637, CAPZB, KLF8, PPP1R3G, SMU1, METAP1, P2RX6, WWP1, ATP23, IL12RB2, P2RX5, ELMOD2, TNK2, MVB12A, ADIPOR1, PUM3, TBC1D5,
RAB39B, HPN, CHD9, SLC18A3, RFT1, HIF1AN, CDK8, NDUFB10, NUCB1, RNASEH2B, DYNC1LI2, CSK, CSE1L, RPF1, CAMK1D, UFM1, RBM46, ABCA6, CD55, ZSWIM2, FYB2, FNDC10, SLC7A14, FLJ22184, ZDHHC9,
RUBCN, TSEN2, CD164L2, NSD1, CBY2, DUSP22, RRN3, MKNK2, PIAS4, LIG3, MIS18BP1, M6PR, HPD, B3GALT5, CCDC87, SLC2A9, FAM13C, CLINT1, ABCA5, MRPS2, CHPF, NCOA7, SYNDIG1, XKR6, ALG2,
TMIE, ATRX, SUPT3H, SMIM7, SLC25A39, TMEM216, GSR, ZNF454, EIF5A2, MRPL44, LRRC26, RAB3GAP2, ACTR5, CSAD, TMEM14A, GDAP2, SPIRE2, IPO8, APOBR, IGHMBP2, CPVL, CHRM2, HADHA, KRT13, ST6GALNAC1,
CDA, LDHC, KLF12, HDLBP, UBE2L6, SMIM19, TATDN1, RAPGEF1, DIPK1B, NCDN, TBC1D31, MEA1, FADS6, CDK1, IMP3, KBTBD3, ACYP2, FHIP2A, HFE, LSG1, PAQR8, USP14, WARS2, ANO6, NUFIP2,
MTREX, RIT1, ATP8A2, SNIP1, HAUS3, TMEM150B, COPS9, ZHX3, GATAD2A, S100G, EEF1AKMT1, BCO1, KNSTRN, MOB2, WDR59, PNPT1, LYRM1, ST13, DYNLRB1, SACM1L, PDCD6IP, EIF2S3, DDX47, UBE4A, MDFIC,
NEFL, CRIPT, SSTR3, TTLL11, SLC9A7, FMO3, PLS1, C5orf47, COX14, ASXL1, CIT, LYPLA1, NSUN2, SF3B4, KRT25, DEGS1, ABCA3, NOL6, ACKR4, FAM135B, FUNDC2, SOCS5, ACSL5, TCF15, DARS2,
DPCD, CDKN3, RIMKLA, RICTOR, PARVA, WDR45, LRRTM4, TTLL1, CPT1B, DDX59, HARS1, GP1BA, MRPL41, MANBA, SELE, DPP9, PRPF8, ZC3HC1, COQ6, PLEKHB2, NIPA1, MANEA, NECTIN4, OR13G1, IPO11,
RNF133, TMEM102, SERPINE1, OSGEPL1, PHF6, EXOC2, DEXI, ATXN7L2, ISCU, FIG4, CALN1, S1PR2, DDX52, CLIC3, BICD1, FAM221B, TXNL4A, MRPS18A, PHAX, COPE, RHOBTB1, MRPS18B, C1orf159, SEC23IP, METTL24,
SDF2, MCTS1, WDFY2, CMC1, CPNE1, MMP1, ALKBH4, MRPS35, SLIRP, ZDHHC3, ATMIN, ZNHIT6, ITPR2, WDR81, GUCY2D, TMEM41B, PCYT1A, TMCO6, FBXW10, SMCR8, IPO4, ACKR1, ATP6V1B2, ARL14EPL, MUC5B,
MAP7, ARMCX2, ARMC3, PDE11A, GPN1, BCAP31, PYROXD1, TRMT10A, MISO1, LRIG2, ANAPC1, MPC2, SALL2, HEPACAM2, GPR45, SPPL2C, AKAP14, AGTPBP1, TBC1D2B, RNF8, RNASEH2A, CSNK1D, NDUFV1, PSD4, METTL13,
CDV3, PCYOX1L, LARS1, ZCRB1, NHERF2, PPP2R2D, NUDT22, SMARCAL1, LRRC75B, TRPM2, TREML2, ZKSCAN8, VAC14, SH2D3C, POLM, SS18L2, SIAE, CLDND1, SLC25A33, CLEC6A, C8orf58, GLS2, SLC38A9, NSMCE3, CFAP69,
GLRX3, GPR180, CYB5R1, ANKRD29, ANXA2, ACTL7A, DARS1, C1orf116, FCHSD2, LOC390937, PTRH1, MUS81, DRG2, ABCD2, PRADC1, VIPR2, PTPN20, TRIM72, C6orf47, TUBB1, ZNF8, VAMP8, MRPS33, GPR82, PDCD2L,
TMEM63C, APLP1, SHE, PGS1, TM9SF2, TRIM42, TVP23A, C3orf62, TASL, LPCAT2, REXO2, GPR119, PAPOLB

Low expression (606):
ACKR2, GPR161, GPR142, UNK, TREM1, HOOK1, ID2, FJX1, ZNF616, SOX4, OR5J2, UNC5D, HEG1, GLCE, D2HGDH, ZC3H6, DCAF12L2, CSHL1, GATA3, ARL4A, CCR8, SPNS3, ZNF354A, OR5I1, AGAP2,
DAPK2, PPP1R16A, SUSD5, MYOD1, PCOLCE, SLC1A3, PPCDC, OLFML1, TOM1, OR1L6, NOS3, COL8A2, MIDN, PCDHGB2, PCDHGA10, GTF3C4, FOXD1, PCCA, OSR1, AUTS2, IL20RA, ITGA1, ING5, BSX, NADK,
COL9A3, RAMP2, NT5DC3, PLIN2, SMAD2, OSGEP, FAM219B, SLC16A7, TXNDC2, KDM6A, FBXL16, TGFB2, KL, ATF5, ID3, PRG2, RBM39, LAMC1, CPNE5, MTPN, CCL5, BEX4, PNRC2, TAF6, TOM1L1,
STUM, PHF3, OR51I2, DNAI3, ZPLD1, RGMA, NPAS2, MLIP, CDC6, PPIC, EP300, TMEM176B, FOXF2, DXO, KCND3, FAM217B, F11R, ZC3H12B, EN2, SETD7, C1QTNF2, CNTNAP3, TRAT1, KIF4A, MYRIP,
TCEANC, TMEM119, DPPA2, CPNE2, RHBDF1, ARSB, PCDHGA7, NLRP12, FOS, SYNPO, SYT16, HOXB1, MYOM3, PSMB10, FOXL1, BTG4, SNRNP40, ADAM17, IYD, CCSER1, ARGLU1, THAP2, KAT8, MAPK4, SLC6A6,
BCL11A, TRPC4, DTX3, MYL12B, TMEM64, MARCKSL1, PIM1, ZNF865, RNF212, GATA2, SH3YL1, PROX1, TIPE1, HIC1, PDE9A, GPR26, FSHR, FAM124A, RBFOX2, TXN2, TXLNB, OSBPL3, ZMYM3, COL9A2, TCP11L2,
CCDC15, PUM2, SESTD1, RNF2, DNAH2, SLC6A20, CD300E, PTBP1, CDH9, SMAGP, EIF5A, ASPN, LOC152586, TENT2, CSRNP3, TMEM47, HOXA9, SYT8, LINGO2, SBF2, PCDHGC3, SH3RF1, ALG9, APOBEC4, OTOG,
PCDHGA3, HIPK2, RTN4RL1, OR6A2, IFRD2, TOR3A, KLF6, PLK2, IL10RB, FCER1G, C1QTNF4, GPR20, SMTNL2, SH3KBP1, LAMP3, PCDHGA12, SUSD6, PLK5, CDKN1B, ITGAE, EHD2, SLC35F1, HNRNPF, ARID5A, FRAS1,
CRISP2, COL22A1, MTRF1L, CLMN, RELL1, GRB7, SPMAP2L, C1QB, LRRK2, LIPN, RGS8, SENP1, RAD9B, LPXN, EYA1, LYPD6, ACVR2A, FZD4, MEI4, ALG3, STAG3, DAPP1, MUSTN1, KLF4, NPY,
KIT, POLQ, CCNY, NFATC2IP, SLC11A1, PRKAA2, GRIK5, OPN3, SSH2, CXCL14, PRPH2, FAM227A, ZEB2, STARD7, KCTD12, RIPOR2, SYCP2, LAMB1, KCNG3, MTARC2, DNAAF6, ZPR1, DNAL4, CALB1, HDC,
SLC15A3, CRTC3, NFKBIL1, LGR6, TMEM114, BAHCC1, ZNF641, TMEM138, GPRIN1, UTP15, XRRA1, ARID1B, CCDC134, NEURL2, IL16, LAMA4, ZNF496, SUCLG2, RNF215, PRDM10, ZIC2, EVI2B, FOXG1, NEURL4, CHRM4,
GABRG3, SLC26A3, GEMIN4, FOXJ2, XYLT2, ACMSD, ARSK, PABPN1, MAP3K19, NR3C1, RASSF7, OR10J5, SLC25A44, GPR146, TEK, PLSCR4, GSX1, INTS14, VRTN, CRIP1, DYRK1B, LHX2, LHFPL1, SEMA6C, DCAF11,
CSNK2A2, SEPTIN5, PDGFRA, TNFRSF19, CRNKL1, ARL15, SAR1A, STEAP3, CDC42EP4, CCR6, DIPK1C, CYS1, PCK2, MEIOC, NUMBL, NHERF4, HSPA12B, FRMPD2, CYBB, FAM167A, LRRC59, SLC12A7, MYCBP, CTDSPL, MYO1H,
DEUP1, WBP1, ADGRF5, C1orf21, NEO1, OR2C1, TRIB3, GPR19, SLC22A6, SLC39A1, STAB1, SLC2A13, HEXB, MAN2B2, RALGAPB, SLC6A13, TCFL5, TMEM237, SKI, TSLIG2, CCN5, MEF2D, MDM4, BDH2, TMEM53,
ADAM10, COMMD3-BMI1, KIF24, ADH5, PICK1, GLDC, TMEM236, CFB, EBF1, CLEC11A, PPP6R2, NUP153, MPZL3, CHRM1, ADAMTSL1, GMNC, FBXL19, ARHGAP33, SRP68, CASZ1, AMELY, VPS13B, MEIS3, GADD45G, SH3BP2,
NFYA, CDH11, ZNF286A, RIMS3, C8orf74, RMDN1, LHFPL2, RPS10, NUPR1, DIDO1, ZNF428, PCSK4, PRF1, PCDHGA9, FADS1, HAND1, FAM217A, SUMO2, MARVELD1, RELN, SNX33, REC114, DCAF7, SYT1, TTLL6,
USP12, CXADR, MYBPC2, PLA2G5, PCGF1, CCAR1, RCVRN, SDC3, TMEM164, ZNF445, MESP2, MYL1, TTC14, MANSC1, OPN4, PCDHGA11, POU2AF3, ADAM12, WNT5A, ARHGAP31, KANSL1L, AMACR, KHSRP, UBE2Z, CXCL10,
KCNK7, METAP1D, GASK1B, MARCHF4, IGSF8, LOXL2, PDE7B, CELF4, FAAP100, TRAK2, TRMT9B, SGSM2, CIMIP2B, LIMS2, LARP1, HMGB4, BMP2, C11orf96, SH3RF3, FBXL3, PHC1, PTCRA, SNX30, MED1, SLCO2A1,
SOX8, ARMC12, ALDH2, ASTN1, FOXA1, CD79A, AHCTF1, PAMR1, TRIM6-TRIM34, PGM2, FCGRT, ACTR2, CHML, RBFOX1, TMEM72, CEBPD, SP4, ERCC8, ARFGAP1, BORCS6, MRGPRX4, MKI67, UCP1, PCDHGC4, IFI35,
RBPMS, ZBTB39, ARHGAP42, CTSS, TMEM171, ATP13A5, MIXL1, GALNT14, SMTN, MEF2C, GALNT15, PCDHGA4, ANKRA2, MEAF6, RNASE12, COL8A1, RHOBTB2, CCL20, PCDHA10, TFAP2D, TMEM52, PCDHGA1, PCDHA9, OR56A4, SMOC2,
PCDHAC1, GPR162, RRM1, ZNF667, SLC6A3, INHBA, NACC1, STRA8, TNRC6B, MAST4, CNOT7, CDK13, PARP12, MANSC4, MIER2, ODF2, ACTL9, GABPB2, GBP5, XCL1, CNOT3, HPCAL4, ABTB1, FKRP, KRT40,
SELPLG, ARHGAP17, SELL, FSD2, CDIN1, CEMIP, ZNF397, GABRB1, ODAM, WDR38, SPEM2, UBE2B, CXorf66, PNLIPRP2, UNCX, DGKB, TXNDC11, RBM10, TRPC3, AP2A2, HPX, GPX8, WIPF1, MYO1E, XBP1,
LTBP1, BPIFA3, SH3TC1, RETN, SELENOS, NCOR1, STRA6, TSPAN14, SNCA, MFGE8, FBLN2, PDZRN3, IGFBP4, COQ4, RPS6KA2, C10orf71, SON, SEMA3G, RFX6, RASSF1, SUPT5H, TAAR9, PLEKHF1, PIK3CG, BPIFA1,
H2BC7, TSPAN5, ASAH1, RYBP, GRIA1, TSSC4, OTX2, RXRG, WLS, AGL, CASP7, METTL2A, ATXN1, CORO2B, ADORA2B, CHD2, PCDHA3, SYCP1, SLC6A1, ZFP3, HDGFL3, LDB1, TULP3, TRPC7, DOT1L,
DHX33, KLRB1, TUB, STON1, PLTP, SLTM
